# dUTP catabolic process

Organism: Gallus gallus
Source: Gene Ontology annotations
Aspect: biological process
Evidence codes: IBA biological aspect of ancestor; IEA electronic annotation

The chemical reactions and pathways resulting in the breakdown of dUTP, deoxyuridine (5'-)triphosphate.

Genes annotated directly (1):
- DUT (deoxyuridine triphosphatase): involved in, IEA; IBA

Identifier: GO:0046081
Synonyms: dUTP breakdown; dUTP catabolism; dUTP degradation
Parent terms: is a deoxyribonucleoside triphosphate catabolic process; is a pyrimidine deoxyribonucleoside triphosphate catabolic process; is a pyrimidine deoxyribonucleotide catabolic process; is a dUTP metabolic process
